Organism: Homo sapiens
Source: DisGeNET, all sources
Class: Finding

Score 0.1 to 0.3 (10):
- CFTR (CF transmembrane conductance regulator)
- ERCC2 (ERCC excision repair 2, TFIIH core complex helicase subunit)
- ERCC3 (ERCC excision repair 3, TFIIH core complex helicase subunit)
- FCGR2A (Fc gamma receptor IIa)
- GTF2E2 (general transcription factor IIE subunit 2)
- TGFB1 (transforming growth factor beta 1)
- RNF113A (ring finger protein 113A)
- LAMTOR2 (late endosomal/lysosomal adaptor, MAPK and MTOR activator 2)
- MPLKIP (M-phase specific PLK1 interacting protein)
- GTF2H5 (general transcription factor IIH subunit 5)

Disease: Recurrent bronchopulmonary infections
UMLS: C2169795
